GO term: membrane raft distribution
Species: Homo sapiens
Database: Gene Ontology annotations
Description: The process that establishes the spatial arrangement of membrane rafts within a cellular membrane.
Identifier: GO:0031580
Synonyms: lipid raft distribution
Parent terms: is a membrane raft organization; is a membrane raft localization
Child terms with annotated genes: membrane raft polarization (2); plasma membrane raft distribution (1)
Aspect: biological process
Evidence codes: IDA direct assay; IMP mutant phenotype; ISS sequence or structural similarity

Genes annotated directly (3):
- LAT (linker for activation of T cells): involved in, IDA PMID:33080222
- NAXE (NAD(P)HX epimerase): involved in, IMP PMID:23719382
- YJEFN3 (YjeF N-terminal domain containing 3): involved in, ISS

Further genes annotated to more specific terms (3):
MAL CD2 PTPRC
